V(D)J recombination
Canis lupus familiaris, Gene Ontology annotations

The process in which immune receptor V, D, and J, or V and J gene segments, depending on the specific receptor, are recombined within a single locus utilizing the conserved heptamer and nonomer recombination signal sequences (RSS).

Identifier: GO:0033151
Synonyms: V(D)J joining; V-D-J joining; V-D-J recombination; V-J joining; V-J recombination
Parent terms: is a somatic diversification of immune receptors via germline recombination within a single locus
Child terms with annotated genes: immunoglobulin V(D)J recombination (7)
Aspect: biological process
Evidence codes: IBA biological aspect of ancestor; IEA electronic annotation

Genes annotated directly (4):
- HMGB1 (high mobility group box 1): involved in, IEA
- LIG4 (DNA ligase 4): involved in, IEA
- RAG1 (recombination activating 1): involved in, IEA; IBA
- RAG2 (recombination activating 2): involved in, IBA; IEA

Further genes annotated to more specific terms (6):
CYREN PRKDC SMC2 TCF3 XRCC4 YY1
